Phenotype: posterior cortical cataract
Species: Mus musculus
Database: Mouse Genome Informatics, Mammalian Phenotype annotations of single-gene genotypes
Description: a lens opacity, frequently punctate, affecting the posterior pole of the lens cortex in which spokes or wedges progressively extend from the outside of the lens towards the center
Identifier: MP:0010257
Synonyms: posterior cortical cataracts; posterior cortical opacity; posterior peripheral cataracts
Parent terms: is a cortical cataract

Genes whose perturbation gives this phenotype (1):
- Crybb2 (crystallin, beta B2): Crybb2<tm1Itl>/Crybb2<tm1Itl> PMID:18719080
